# ZNF813 (zinc finger protein 813)

Organism: Homo sapiens
Source: ChEA3 tissue library, fibroblast
Content: genes co-expressed with the factor in samples of this tissue

Co-expressed genes (300):
SACK1F, ATCAY, ZNF681, ARHGAP8, ZNF850, ZNF121, NANOG, XRCC2, ZNF525, CORO2A, PCDH11X, ZNF519, ZNF714, GCNT2, ADGRV1, RAB11FIP4, ZNF738, DRAXIN, CALN1, GNG4, PLEKHH1, KNOP1, ADGRG2, IKZF3, NR5A2,
RP11-169L17.3, RP11-307A17.2, NPIPB4, ZNF544, ZSCAN2, C17orf75, ZNF43, HELLS, PCDHA4, ZNF506, ACVR2B, MYLK3, WNK3, ZNF788P, L2HGDH, TLCD3B, ATP6V0A2, TERB1, PAPOLG, RNF125, ZNF169, LLGL2, RBM47, KIF6, RP11-313J2.1,
SYNE4, TSSC2, CCDC141, SYTL1, SPATA6L, LCK, PRRG4, CCDC150, GALR1, PLEKHG4B, GOLGA2P5, MPV17L, IYD, ZNF556, LRIG2, CECR2, EPB41L4A, BPTF, OCLN, H1-3, NCMAP, CACNG8, ZNF141, UGT8, A2ML1,
HELB, EYS, C4BPB, GNAL, LAT, PCDHA10, LINC02210, FAM221A, MYO5C, FAM161A, GADL1, DCP2, ZNF483, KCNA7, TTYH1, LRAT, FZD3, ZNF273, ZNF253, RPS6KA5, CTCFL, GLB1L3, PHLPP1, METTL2B, PLPP2,
NLRP12, HTN1, JARID2, B3GAT1, TMPRSS2, MAP4K1, ZG16, DHODH, ASRGL1, TET1, CTB-134H23.3, ZNF793, TPH2, FHIP1A, STAG3L5P, CEACAM22P, ZNF383, TRGV3, RP11-255H23.2, SLFN12L, ZFP42, ANKLE1, C2orf81, BICDL1, ORC2,
PLCXD1, AP006285.1, AP006285.2, PIF1, ZNF730, ADCY2, TPTEP1, ZNF8, VASH2, TMEM170A, CHST6, AC156455.2, CHEK2, PKIB, DNAAF1, KCNE1, ZNF587, SPN, CCDC88C, POU2F1, SIDT1, ERVW-1, ADD2, ZNG1C, P2RY1,
PRKX, CCDC88B, ZNF486, ACOT11, ZNF670-ZNF695, PDE3B, B3GALT1, SKIL, RP13-198D9.4, ATP10B, BCL2L15, SLC14A2, GABRB3, ZNF677, ZKSCAN3, KCNB1, RNFT2, TRIM71, SOX13, GRID2, ZNF675, SLFN13, ZNF726, TNFRSF9, ZNF713,
JMJD1C, SYNE2, NOS1, DCAF16, PGM5P2, ZNF562, KIF21B, EPPIN, FHDC1, RPS6KL1, RP11-153M7.3, TEX15, STK33, PGBD5, SLCO1A2, TSLIG3C, FAM9C, CLMN, LIN28A, PREX2, PTCHD1, ZNF430, CATSPERG, SLC27A5, NUP155,
FAM169A, VWDE, NKAP, RP11-536C10.3, STMND1, CTD-2311M21.2, CFAP107, CA14, SALL4, GTF2H2, TUNAR, AKR1B15, CR1, FCAR, ZNF345, CFAP69, ZBTB3, WDR72, MDN1, ZNF724, AASS, ZNF331, AC013474.4, HRG, GGT6,
SCAI, RDH13, LY9, N4BP2, NUP43, ZNF826P, ARHGAP15, DNAH11, ONECUT3, F11R, CLEC7A, TCF23, CXADR, FAM47E, TRPM8, GPR63, HLA-DOA, MCF2L2, COL28A1, POM121L6P, REXO1L1P, RP11-272L13.2, IFNLR1, LIN28B, FAM227A,
TPD52, ATP1A4, H1-5, ALOX12P2, IGF2BP1, SERPINA10, GJC1, PPARGC1B, FAR2P2, FGFR2, RABGAP1L, RP11-44D5.1, WHAMMP3, TRGV5P, CATSPERB, UNC80, SGSM1, SH2D3A, ANP32BP2, SERINC5, RP11-515E23.1, MYO1F, ANKRD36BP2, TRPM6, CCNB1IP1,
RALGPS1, DHTKD1, ZNF814, ASPA, RASSF6, ZFP14, HPSE, ZNF969P, LINC02898, RP11-74M13.4, GRTP1, PDE6A, GNRHR2, CHD7, PRKCQ, RTBDN, SULT2A1, OPRD1, NLRP2, KIR3DX1, ZBTB44, ZNF732, DCDC1, SEC14L4, RAB3IP
